Organism: Saccharomyces cerevisiae S288C
Source: Gene Ontology annotations
Aspect: biological process
Evidence codes: IBA biological aspect of ancestor; IEA electronic annotation; IGI genetic interaction; IMP mutant phenotype

Genes annotated directly (10):
- PKC1 (protein kinase C): involved in, IMP PMID:7874200; IBA
- SIT4 (type 2A-related serine/threonine-protein phosphatase SIT4): involved in, IMP PMID:12080055
- GCN2 (serine/threonine-protein kinase GCN2): involved in, IMP PMID:8336737
- GCN4 (amino acid starvation-responsive transcription factor GCN4): involved in, IMP PMID:8336737
- GIS3 (Gis3p): involved in, IMP PMID:10628841
- BCK1 (mitogen-activated protein kinase kinase kinase BCK1): involved in, IMP PMID:8190082
- GIS4 (Gis4p): involved in, IGI with CDC25 PMID:10628841
- DCK1 (guanine nucleotide exchange factor DCK1): involved in, IGI with LMO1 PMID:25598154; IMP PMID:25598154
- ZUO1 (zuotin): involved in, IMP PMID:23036859
- LMO1 (Lmo1p): involved in, IGI with DCK1 PMID:25598154; IMP PMID:25598154

Genes annotated directly: involved in, IBA (22):
- ALK1 (protein kinase ALK1)
- ALK2 (protein kinase ALK2)
- CBK1 (serine/threonine protein kinase CBK1)
- CLA4 (serine/threonine protein kinase CLA4)
- DBF2 (serine/threonine-protein kinase DBF2)
- DBF20 (serine/threonine-protein kinase DBF20)
- GLC8 (PP1-complex regulatory subunit GLC8)
- IME2 (protein kinase IME2)
- KIC1 (putative serine/threonine protein kinase KIC1)
- NNK1 (protein kinase NNK1)
- PKH1 (serine/threonine protein kinase PKH1)
- PKH2 (serine/threonine protein kinase PKH2)
- PKH3 (protein kinase PKH3)
- PSK1 (serine/threonine protein kinase PSK1)
- PSK2 (serine/threonine protein kinase PSK2)
- RIM15 (protein kinase RIM15)
- SCH9 (serine/threonine protein kinase SCH9)
- SKM1 (putative serine/threonine protein kinase SKM1)
- SLT2 (mitogen-activated serine/threonine-protein kinase SLT2)
- SMK1 (mitogen-activated protein kinase SMK1)
- STE20 (mitogen-activated protein kinase kinase kinase kinase STE20)
- YPK1 (serine/threonine protein kinase YPK1)

Genes annotated directly: involved in, IEA (11):
- IML1 (GTPase-activating protein IML1)
- CYR1 (adenylate cyclase)
- TEM1 (Ras family GTPase TEM1)
- SPO14 (phospholipase D)
- ROM1 (Rho family guanine nucleotide exchange factor ROM1)
- TEL1 (DNA-binding protein kinase TEL1)
- SST2 (GTPase-activating protein SST2)
- PLC1 (phosphatidylinositol phospholipase C)
- ROM2 (Rho family guanine nucleotide exchange factor ROM2)
- RGD2 (GTPase-activating protein RGD2)
- CDC24 (Rho family guanine nucleotide exchange factor CDC24)

Further genes annotated to more specific terms (249):
AAG1, ADF1, AHK1, AMA1, AMN1, ARP1, ATG32, AVO1, AVO2, BEM2, BEM3, BEM4, BFA1, BIM1, BIR1, BIT2, BIT61, BMH1, BMH2, BRE1, BUB1, BUB2, BUB3, BUD2, BUD5,
BXI1, CCR4, CDC15, CDC20, CDC25, CDC34, CDC37, CDC42, CDC53, CDC55, CDC7, CEP3, CHK1, CHL1, CHL4, CMP2, CNA1, CNB1, CSG2, CSM3, CTF19, CTF3, DBF4, DDC1, DER1,
DFM1, DIA2, DMA1, DMA2, DNA2, DOT1, DPB11, DPL1, DSC3, DSL1, DSS4, DUN1, ECM25, EDE1, EGO2, ELG1, ERI1, ERO1, ESC2, ETP1, EXO1, EXO70, FAR11, FPR3, FUS3,
FYV5, GAC1, GCN1, GDI1, GET3, GIC1, GIC2, GIN4, GLC7, HAC1, HKR1, HOG1, HOP1, HRD1, HRT1, HSL1, HUG1, IBD2, IPL1, IRE1, KAR2, KAR9, KCC4, KIN4, KOG1,
KSP1, KSS1, LCB3, LCB4, LCB5, LCD1, LST8, LTE1, MAD1, MAD2, MAD3, MBF1, MCK1, MDG1, MDS3, MEC1, MEC3, MEK1, MF(ALPHA)1, MF(ALPHA)2, MFA1, MFA2, MID2, MKK1, MKK2,
MKS1, MMS4, MPS1, MRC1, MRE11, MRS6, MSB2, MSG5, MUS81, NUD1, OMA1, OPI1, OPY2, OTU1, PBS2, PCH2, PIK1, PIN4, POL2, PPH21, PPH22, PPH3, PSY2, PSY4, PTC1,
PTP2, PTP3, RAD17, RAD24, RAD53, RAD6, RAD9, RAS1, RAS2, RCK2, RCN1, RDI1, RED1, RFC2, RFC3, RFC4, RFC5, RGA1, RGA2, RGD1, RGD3, RHB1, RHO1, RHO2, RPI1,
RRD1, RRD2, RSR1, RTG1, RTG2, RTG3, RTS1, SAP190, SCP160, SDP1, SGO1, SGS1, SHO1, SKN7, SKP1, SLD2, SLD3, SLG1, SLM1, SLM2, SLN1, SOK1, SPA2, SPC105, SPC72,
SPH1, SPT20, SRO7, SRV2, SSK1, SSK2, SSK22, STE11, STE18, STE2, STE3, STE5, STE50, STE7, STM1, STT4, SWE1, TAP42, TCO89, TIP41, TOF1, TOR1, TOR2, TPD3, TPK1,
TPK2, TPK3, TRL1, TSA1, TSC11, TUS1, ULI1, ULP2, VPS34, VPS64, VPS74, WSC2, WSC3, YAK1, YCX1, YDL177C, YHI9, YIH1, YOS9, YPD1, YPI1, YPK3, YPR015C, YSY6

GO term: intracellular signal transduction
The process in which a signal is passed on to downstream components within the cell, which become activated themselves to further propagate the signal and finally trigger a change in the function or state of the cell.
Identifier: GO:0035556
Parent terms: is a signal transduction
Child terms with annotated genes: cell cycle checkpoint signaling (104); phosphorelay signal transduction system (6); ER-nucleus signaling pathway (1); osmosensory signaling pathway (15); endoplasmic reticulum unfolded protein response (21); stress-activated protein kinase signaling cascade (13); TOR signaling (28); mitochondria-nucleus signaling pathway (7); signal transduction in response to DNA damage (44); phosphatidylinositol-mediated signaling (4); intracellular signaling cassette (107)
